Organism: Homo sapiens
Source: Enrichr library Rummagene signatures
Set type: gene sets mined from supplementary tables of open-access papers
Resource: https://rummagene.com/

Labelled down (21):
CALCRL CARF CRPPA DENND5B ESYT2 FKBP8 GLIS3 GSPT1 ITGA8 LIN54 LINS1 LRRFIP2 MAGI2 MCTP2 MYH10 PARP8 SCLT1 STK33 TAF2 ZDHHC20 ZNF362

Set: PMC9210757-12935 2022 2618 MOESM1 ESM.xlsx-down T Vs N-Unnamed 2
Study: PMC9210757
